Organism: Arabidopsis thaliana
Source: Plant Cistrome DAP-seq (O'Malley et al. 2016) (part 2 of 2)
Assay: DAP-seq on native, methylated leaf genomic DNA
Peaks: 9034
Target rule: peak summit from 1,000 bp upstream to 200 bp downstream of the gene start

Genes with a peak near their start, continued:
AT4G20920, AT4G20930, AT4G20970, AT4G21140, AT4G21700, AT4G21745, AT4G21926, AT4G22030, AT4G22305, AT4G22310, AT4G22470, AT4G22530, AT4G22640, AT4G22650, AT4G22754, AT4G22840, AT4G22850, AT4G22980, AT4G23271, AT4G23330, AT4G23460, AT4G23470, AT4G23515, AT4G23610, AT4G23720,
AT4G23860, AT4G23970, AT4G24090, AT4G24160, AT4G24290, AT4G24300, AT4G24310, AT4G24320, AT4G24480, AT4G24644, AT4G24710, AT4G24970, AT4G25020, AT4G25030, AT4G25070, AT4G25580, AT4G25660, AT4G25740, AT4G25920, AT4G26055, AT4G26370, AT4G26375, AT4G26380, AT4G26480, AT4G26550,
AT4G26770, AT4G26830, AT4G26940, AT4G27120, AT4G27300, AT4G27620, AT4G27640, AT4G27657, AT4G27740, AT4G27745, AT4G27850, AT4G27852, AT4G27980, AT4G28420, AT4G28440, AT4G28460, AT4G28703, AT4G28706, AT4G29050, AT4G29260, AT4G29548, AT4G29550, AT4G29560, AT4G29570, AT4G29735,
AT4G29780, AT4G30020, AT4G30030, AT4G30150, AT4G30310, AT4G30450, AT4G30640, AT4G30650, AT4G30730, AT4G30940, AT4G31130, AT4G31136, AT4G31200, AT4G31210, AT4G31460, AT4G31650, AT4G31930, AT4G32000, AT4G32060, AT4G32140, AT4G32360, AT4G32390, AT4G32700, AT4G32870, AT4G32970,
AT4G33100, AT4G33500, AT4G33560, AT4G33620, AT4G33730, AT4G33910, AT4G33985, AT4G34150, AT4G34180, AT4G34310, AT4G34420, AT4G34480, AT4G34630, AT4G35070, AT4G35130, AT4G35360, AT4G35500, AT4G35733, AT4G36010, AT4G36105, AT4G36120, AT4G36140, AT4G36150, AT4G36197, AT4G36210,
AT4G36430, AT4G36500, AT4G36510, AT4G36660, AT4G36945, AT4G36960, AT4G37480, AT4G37550, AT4G37700, AT4G38350, AT4G38480, AT4G38545, AT4G38550, AT4G38552, AT4G38560, AT4G38780, AT4G38781, AT4G38790, AT4G38820, AT4G39170, AT4G39230, AT4G39235, AT4G39280, AT4G39570, AT4G39580,
AT4G39610, AT4G39615, AT4G39630, AT4G39820, AT4G39830, AT4G39865, AT4G39952, AT4G40011, AT4G40020, AT4G40065, AT4G40085, AT5G01130, AT5G01350, AT5G01670, AT5G01710, AT5G01712, AT5G01732, AT5G01890, AT5G01950, AT5G01960, AT5G01970, AT5G01980, AT5G02502, AT5G02505, AT5G02510,
AT5G02615, AT5G02670, AT5G02680, AT5G02890, AT5G03010, AT5G03140, AT5G03320, AT5G03370, AT5G03380, AT5G03390, AT5G03495, AT5G03580, AT5G03700, AT5G03905, AT5G04045, AT5G04730, AT5G05190, AT5G05300, AT5G05310, AT5G05330, AT5G05360, AT5G05400, AT5G05430, AT5G06125, AT5G06210,
AT5G06280, AT5G06330, AT5G06370, AT5G06380, AT5G06400, AT5G06480, AT5G06540, AT5G06560, AT5G06580, AT5G06590, AT5G06740, AT5G06990, AT5G07135, AT5G07150, AT5G07360, AT5G07600, AT5G07610, AT5G07650, AT5G07770, AT5G07790, AT5G07800, AT5G07890, AT5G07900, AT5G07910, AT5G08310,
AT5G08660, AT5G09270, AT5G09510, AT5G09630, AT5G10130, AT5G10190, AT5G10400, AT5G10410, AT5G10460, AT5G10530, AT5G10540, AT5G10605, AT5G10690, AT5G10695, AT5G10820, AT5G10830, AT5G10890, AT5G11020, AT5G11140, AT5G11225, AT5G11250, AT5G11325, AT5G11500, AT5G11830, AT5G11880,
AT5G11940, AT5G11970, AT5G12060, AT5G12120, AT5G12270, AT5G12300, AT5G12340, AT5G12930, AT5G13210, AT5G13230, AT5G13470, AT5G13620, AT5G13890, AT5G13940, AT5G13950, AT5G13970, AT5G14050, AT5G14210, AT5G14230, AT5G14480, AT5G14495, AT5G14530, AT5G14700, AT5G15022, AT5G15260,
AT5G15265, AT5G15550, AT5G15740, AT5G15845, AT5G15870, AT5G15880, AT5G16140, AT5G16170, AT5G16360, AT5G16810, AT5G16870, AT5G16880, AT5G16940, AT5G17110, AT5G17740, AT5G18140, AT5G18210, AT5G18360, AT5G18500, AT5G18661, AT5G19230, AT5G19240, AT5G19290, AT5G19350, AT5G19390,
AT5G19680, AT5G19700, AT5G19750, AT5G19930, AT5G19940, AT5G20060, AT5G21070, AT5G21090, AT5G21900, AT5G21950, AT5G22070, AT5G22270, AT5G22450, AT5G22490, AT5G22530, AT5G22540, AT5G22545, AT5G22560, AT5G22680, AT5G22690, AT5G22850, AT5G22920, AT5G23027, AT5G23170, AT5G23340,
AT5G23520, AT5G23900, AT5G23903, AT5G23989, AT5G24040, AT5G24070, AT5G24200, AT5G24240, AT5G24250, AT5G24430, AT5G24610, AT5G25040, AT5G25050, AT5G25080, AT5G25260, AT5G25320, AT5G25340, AT5G25420, AT5G25422, AT5G25440, AT5G25450, AT5G25470, AT5G25640, AT5G25820, AT5G25860,
AT5G25920, AT5G25930, AT5G26180, AT5G26630, AT5G26690, AT5G27010, AT5G27020, AT5G27490, AT5G27495, AT5G27730, AT5G27890, AT5G28310, AT5G28320, AT5G28610, AT5G28630, AT5G28660, AT5G28823, AT5G28830, AT5G29210, AT5G32450, AT5G32619, AT5G36925, AT5G36930, AT5G37210, AT5G37230,
AT5G37240, AT5G37480, AT5G37485, AT5G37490, AT5G37730, AT5G38210, AT5G38250, AT5G38270, AT5G38310, AT5G38320, AT5G38340, AT5G38440, AT5G38600, AT5G38610, AT5G38710, AT5G38910, AT5G38950, AT5G38990, AT5G39020, AT5G39090, AT5G39365, AT5G39370, AT5G39390, AT5G39450, AT5G39580,
AT5G39581, AT5G39770, AT5G40090, AT5G40100, AT5G40410, AT5G40590, AT5G40595, AT5G40690, AT5G40800, AT5G40855, AT5G40860, AT5G40960, AT5G40970, AT5G40980, AT5G40981, AT5G41100, AT5G41109, AT5G41140, AT5G41170, AT5G41660, AT5G41685, AT5G41860, AT5G42010, AT5G42110, AT5G42330,
AT5G42420, AT5G42440, AT5G42785, AT5G42830, AT5G43040, AT5G43100, AT5G43211, AT5G43440, AT5G43520, AT5G43755, AT5G43960, AT5G44065, AT5G44090, AT5G44306, AT5G44350, AT5G44400, AT5G44470, AT5G44568, AT5G44575, AT5G44585, AT5G44590, AT5G44910, AT5G44920, AT5G44940, AT5G44970,
AT5G44973, AT5G44990, AT5G45000, AT5G45020, AT5G45240, AT5G45660, AT5G45910, AT5G45920, AT5G46325, AT5G46510, AT5G46950, AT5G47380, AT5G47390, AT5G47570, AT5G47600, AT5G47740, AT5G48175, AT5G48440, AT5G48500, AT5G48540, AT5G48605, AT5G48657, AT5G48730, AT5G48770, AT5G48780,
AT5G49555, AT5G49680, AT5G49760, AT5G49780, AT5G50860, AT5G51300, AT5G51340, AT5G51380, AT5G51400, AT5G51410, AT5G51590, AT5G51620, AT5G51730, AT5G51800, AT5G51830, AT5G52140, AT5G52220, AT5G52380, AT5G52530, AT5G52540, AT5G52610, AT5G52750, AT5G52800, AT5G52810, AT5G52965,
AT5G52970, AT5G53030, AT5G53050, AT5G53090, AT5G53110, AT5G53230, AT5G53570, AT5G53710, AT5G53720, AT5G54170, AT5G54240, AT5G54370, AT5G54620, AT5G54700, AT5G54720, AT5G54760, AT5G54780, AT5G54860, AT5G55055, AT5G55056, AT5G55060, AT5G55100, AT5G55131, AT5G55132, AT5G55440,
AT5G55460, AT5G55560, AT5G55600, AT5G55610, AT5G55830, AT5G56075, AT5G56260, AT5G56452, AT5G56960, AT5G57000, AT5G57035, AT5G57150, AT5G57200, AT5G57230, AT5G57500, AT5G57510, AT5G57565, AT5G57580, AT5G57700, AT5G57760, AT5G57820, AT5G57960, AT5G58110, AT5G58610, AT5G58660,
AT5G58720, AT5G58740, AT5G58750, AT5G59060, AT5G59070, AT5G59170, AT5G59260, AT5G59330, AT5G59410, AT5G59500, AT5G59540, AT5G59600, AT5G59662, AT5G59670, AT5G59680, AT5G59790, AT5G59990, AT5G60000, AT5G60010, AT5G60250, AT5G60270, AT5G60280, AT5G60310, AT5G60320, AT5G60530,
AT5G60570, AT5G60615, AT5G60700, AT5G60750, AT5G61260, AT5G61390, AT5G61400, AT5G61470, AT5G61540, AT5G61560, AT5G62140, AT5G62150, AT5G62260, AT5G62340, AT5G62420, AT5G62440, AT5G62460, AT5G62580, AT5G62710, AT5G62770, AT5G62930, AT5G63040, AT5G63080, AT5G63085, AT5G63120,
AT5G63130, AT5G63168, AT5G63195, AT5G63200, AT5G63290, AT5G63300, AT5G63340, AT5G63900, AT5G64120, AT5G64190, AT5G64401, AT5G64540, AT5G64541, AT5G64590, AT5G64850, AT5G64950, AT5G65166, AT5G65220, AT5G65490, AT5G65495, AT5G65500, AT5G65530, AT5G65920, AT5G65950, AT5G66060,
AT5G66240, AT5G66250, AT5G66270, AT5G66370, AT5G66390, AT5G66480, AT5G66490, AT5G66530, AT5G66580, AT5G66600, AT5G66675, AT5G66790, AT5G66890, AT5G66910, AT5G66930, AT5G67000, AT5G67010, AT5G67020, AT5G67220, AT5G67410, AT5G67411, AT5G67455, AT5G67610, AT5MAT, ATAUX2-11,
ATB' GAMMA, ATBET12, ATG18D, ATG2, ATG8G, ATGA2OX1, ATH9, ATHAL3B, ATHM2, ATI2, ATL15, ATL2, ATMND1, ATMYC1, ATOBGM, ATPMEPCRC, ATR2, ATS1, ATSAC1B, ATSYTF, ATXRCC1, AUG1, AZG1, B120, B73,
BAK1, BAM7, BAP2, BBX31, BBX32, BBX8, BEH1, BET9, BG1, BG3, BGAL12, BGAL16, BGAL4, BGLU27, BGLU7, BHLH100, bHLH39, BHLH92, BIA1, BIR1, BLH3, BPEp, BRG1, BRIZ1, BSK10,
BSK11, BSK7, BSL1, BSU1, bZIP2, BZO2H1, CAD1, CAD6, CAF1b, CAM2, CAM3, CAM9, Cand6, CAP1, CARA, CARB, CaS, CAT8, CAX4, CAX5, CB5-C, CB5-E, CBL6, CBL7, CBP60G,
CCB4, CCoAOMT1, CCP3, CCR1, CCR2, CCR3, CCX4, CDI, CDPK19, CDPK6, CEN2, CER2, CERK1, CES101, CESA5, CFM2, CHI, CHIA, chr31, CHX16, CHX17, CHX6A, CHX9, CHY1, CINV1,
CIPK13, CIPK20, CIPK21, CK1, CKB3, ckl4, CKL6, CKX4, CLE1, CLE17, CLE18, CLE6, CLPP5, CLPP6, CLT1, CLV1, CML37, CMPG1, CNBT1, CNGC10, CNGC11, CNGC17, CNGC3, CNGC8, CNI1,
CNX5, CO, COBL5, COX19-2, CP1, CPK15, CPK22, CPK31, CPK7, CPK9, cPT1, CR4, CRCK1, CRCK3, CRK10, CRK11, CRK14, CRK15, CRK2, CRK20, CRK23, CRK24, CRK26, CRK28, CRK3,
CRK31, CRK32, CRK34, CRK37, CRK38, CRK5, CRK6, CRK7, CRL2, CRR4, CRR6, CS26, CSLB01, CSN5A, CSN6A, CSN6B, CTEXP, CTF2A, CW9, CWINV2, CXE13, CXE20, CYCA2;3, CYCB2;4, CYCD2;1,
CYCD3;3, CYCP4;1, CYP59, CYP702A3, CYP704A2, CYP705A12, CYP705A19, CYP705A2, CYP705A20, CYP705A22, CYP705A23, CYP705A33, CYP705A6, CYP706A1, CYP709B1, CYP710A1, CYP71B2, CYP71B23, CYP71B24, CYP71B3, CYP71B7, CYP721A1, CYP72A8, CYP76C7, CYP77A6,
CYP78A5, CYP78A6, CYP78A8, CYP81D3, CYP81D5, CYP81D7, CYP81D8, CYP81K1, CYP81K2, CYP82C3, CYP82C4, CYP83B1, CYP89A5, CYP96A13, CYP96A5, CYSB, CZF1, DABB1, DAF1, DAN1, DAR3, DAR6, DBR1, DCL2, DCP5,
DDB1A, DEG15, DEL3, DFR, DHAR3, DIN10, DIN2, DIN9, DIP2, DL1, DLAH, DME, DML1, DML2, DMP1, DRB3, DRB5, DRD1, DREB19, DREB2C, DRIP1, DSS1(V), DTA4, DUF6, DUO1,
DUR3, DWF4, DWF5, EBS1, ECA2, ECHIA, ECR1, EDA11, EDA16, EDA18, EDA3, EDA36, EDA8, EDE1, EDL3, EDS1, EDS5, EER4, EIF4B1, EIF4B2, ELF4-L4, ELF5A-3, ELO1, EM1, emb1211,
EMB1290, EMB1467, emb1513, emb1703, emb1974, emb2170, EMB2453, EMB2654, emb2726, emb2739, EMB2744, emb2746, EMB2757, EMB2766, EMB2788, EMB2813, EMB3123, EMB3127, EMB3137, EMB3147, ENGase85A, ENODL5, ENODL9, ENP, EP1,
EP3, EPC1, EPF1, ERF14, ERF2, ERF53, ERF6, ERF9, ERO1, ERO2, ERS, ESP, ETFQO, ETG1, EXL7, EXLA3, EXO70B1, EXO70B2, EXO70C1, EXO70C2, EXO70E2, EXO70F1, EXO70H1, EXO70H2, EXO70H7,
EXPA13, EXPA23, EXPA25, EXPB1, FAB1D, FAH1, FAMT, FBH1, FBH3, FBW2, FCLY, FdC1, FDM1, FEY, FEZ, FH19, FH4, FH8, FHY3, FIM1, FIO1, FKBP15-2, FKF1, FKGP, FLA14,
FLK, FLS4, FMO GS-OX1, FQR1, FRD3, FRK1, FRS4, FRU, FUG1, FUR1, FUS3, G6PD4, GA2OX4, GAMMA-H2AX, GASA1, GATA13, GATA16, GATA4, GAUT6, GB1, GCL2, GCS1, GDPD5, GEA6, GER1,
GER2, GFAT, GGPS4, GH3.3, GH9B1, GH9B16, GH9B17, GH9B6, GL2, GLIP4, GLIP5, GLP5, GLP6, GLR1.4, GLR2.1, GLR2.5, GLR3.3, GLX2-4, GLY3, GMD1, GONST4, GOS11, GPAT9, GPCR, GPX8,
GRF6, GRF7, GRP14, GRP19, GRP2B, GRX480, GSA1, GSA2, GSO1, GSO2, GSTF6, GSTF7, GSTT3, GSTU28, GSTU8, GSTZ1, GTR1, GTR2, GUT2, HA4, HAC4, HAC5, HAE, HAL3A, HAM2,
HAOX1, HAP13, HAP6, HAP8, HAT3, HB-7, HB1, HB17, HB18, HB24, HB26, HB4, HBP5, HCA2, HCC1, HCF107, HDK, HEMA2, HEMA3, hemb2, HEME1, HEMG2, HIK, HINT4, HLECRK,
HLL, HMGB4, HMGB5, HMT-1, HO3, HO4, HR3, HR4, HRB1, HRS1, HSF A4A, HSL1, HSL2, HSP23.6-MITO, HVA22F, HVA22J, HXK2, I-2, IAA6, IAGLU, ICK3, IDD1, IDD2, IDL3, IDL4,
IGMT1, IGMT2, IIL1, IKU2, ILL3, ILR2, IMPA-2, INT3, INT4, IOS1, IP5PII, iPGAM2, IPK1, IPK2a, IQD18, IQD23, IQD24, IQD3, IQD6, IRE1A, IRT1, IRX1, IRX14-L, IRX15-L, ITN1,
IWS1, J20, JAC1, JAZ1, KAC1, KAI2, KCS15, KCS7, KDR, Kin3, KOR2, KU70, KUP7, LAC13, LAC14, LAC17, LAC3, LACS4, LAG13, LARP6a, LBD26, LBD35, LCR12, LCR21, LCR23,
LCR24, LCR37, LCR39, LCR43, LCR47, LCR50, LCR6, LCR60, LCR63, LCR80, LCV1, LCV2, LCV3, LD, LDOX, LEA14, LEA3, LECRKA4.1, LHCB6, LHT7, LigB, LIP1, LOB, LOG3, LOG4,
LOG5, LOL2, LON1, LOV1, LOX3, LPA1, LPAT4, LPP2, LPPepsilon1, LPPepsilon2, LRX1, LSF1, LSH4, LUH, LUL3, LUL4, LUT2, LYK4, LYK5, LYM2, MAF5, MAP1B, MAP2A, MAP65-1, MAP65-2,
MAP65-4, MAPKKK13, MAPKKK14, MC2, MC6, MC7, MEA, MED6, MEE39, MEK1, MEKK3, MES13, MES14, MES6, MET1, MGD1, MGH3, MGT5, MIM, MIOX1, MIR158a, MIR166e, MIR167b, MIR168b, MIR169h,
MIR399f, MIR417, MIR778, MIR780, MIR829, MIR840, MIR870, MKK2, MKK4, MKK5, MKK8, MKS1, MLH1, MLO10, MLO12, MLO14, MLO2, MMD1, MO1, MPK11, MPK17, MPK2, MPK3, MPK4, MPK6,
MRPL11, MS2, MSRA5, MSRB2, MSRB8, MSS1, mtACP2, MTHFR1, MTK, MTM2, MTP11, MUB4, MUR4, MVD1, MYA1, MYA2, MYB1, MYB10, MYB100, MYB102, MYB108, MYB12, MYB2, MYB22, MYB23,
MYB25, MYB4, MYB41, MYB49, MYB4R1, MYB51, MYB6, MYB64, MYB87, NAC016, NAC032, NAC036, NAC042, NAC044, NAC052, NAC070, NAC082, NAC094, NAC102, NADP-ME4, NAK, NARA5, NAXT1, NDL2, NDPK2,
NDR1, NDT1, NDT2, NEK4, Nek7, NF-YB2, NF-YB5, NF-YC8, NFC5, NFXL1, NGA1, NHD2, NHL8, NHO1, NiaP, NIG, NIMIN1, NIP3;1, NIP4;2, NIP6;1, NIT3, NodGS, NP1, NPC1, NPL41,
NPR1, NPR4, NRPB10, NRPB12, NS1, NSL1, NSN1, NSP2, NTMC2T4, NUC-L2, NUDT20, NUDT5, NUDT6, NUDT7, NUDX23, NUDX25, NUDX27, NVL, OASA1, OASA2, OBE1, OCT6, OFP16, OFP17, OFP4,
OGG1, OLI2, OPT1, OPT9, ORP1A, ORP3C, OTP80, OTP86, OTP87, OVA5, OWL1, PA200, PAD4, PAKRP1, PAO3, PAP1, PAP14, PAP9, PAR2, PARG2, PAT1, PBCP, PBD1, PBL1, PC-MYB1,
PCB2, PCN, PCS2, PDE149, PDE312, PDE334, PDE337, PDF1, PDIL1-2, PDIL1-3, PDIL1-4, PDS3, PDV2, PDX2, pEARLI4, PEN2, PEN3, PEPKR1, PER4, PERK9, PES2, PEX11D, PEX5, PFA-DSP5, PFK3,
PGGT-I, PGIP1, PGL34, PGLP2, PGM, PGR5-LIKE A, PGSIP2, PHB7, PHS1, PHT1;7, PHT1;9, PHT3;1, PHT3;2, PHT4;3, PHYB, PI4K GAMMA 1, PIP5K3, PIP5K6, PIRL1, PIRL2, PK3, PLA-I{beta]2, PLA2A, PLC1, PLC9,
PLDBETA1, PLL2, PLL4, PLL5, PLMT, PLP9, PMP22, PMR6, PMT6, PNP-A, PnsL2, PnsL4, POLA2, Pol{lambda}, PP2-A3, PP2-A7, PP2-A8, PP2-B6, PP2C5, PPa4, PPC1, PPC2, PPI2, PPX2, PR4,
PRA1.G2, PRD3, PRN, PROPEP2, PROPEP3, PROT2, PRPL28, PRS3, PRX52, PSAD-2, PSBP-1, PSBW, PSD1, PSF1, PSK1, PSK3, PSK6, PSKR1, PSRP3/1, PSY1, PSY1R, PTAC13, PTAC15, PTAC18, PTAC3,
PTEN1, PUB12, PUB14, PUB17, PUB29, PUB39, PUB54, PUM23, PUM25, PUP12, PUP14, PUP16, PUP18, PUP19, PUP7, PUP8, PUT1, PWP2, PYL4, PYM, PYRB, QSOX1, QUL1, QWRF7, QWRF9,
RA-5, RAB7A, RABA1e, RABA5b, RABG3c, RABH1d, RABH1e, RAD9, RALFL18, RALFL26, RALFL27, RANBP1, RAP2.7, RAPTOR2, RAV2, RbcX1, RBK1, RBL14, RBL6, RBOHD, RCD1, RCK, RDUF1, RECA2, REM1,
RFC3, RFI2, RFO1, RGF2, RGXT2, RHC1A, RHD3, RHF1A, RHM1, RHS19, RIN13, RIN4, RK1, RK3, RKD4, RKP, RLK1, RLP12, RLP13, RLP15, RLP16, RLP2, RLP20, RLP24, RLP28,
RLP30, RLP31, RLP32, RLP34, RLP36, RLP37, RLP38, RLP4, RLP43, RLP46, RLP5, RLP52, RLP53, RNL, ROH1, ROL5, ROPGEF1, ROPGEF4, ROPGEF6, RPA, RPA70D, RPK1, RPL12-C, RPL24A, RPL4,
RPM1, RPS2, RPS4, RPT2a, RPT2b, RPT6A, RR10, RRA3, RRF, RRS1, RS31, RTFL11, RTFL22, RTFL4, RTL1, RTL2, RTV1, SAD2, SAE2, SAG20, SAG24, SAL2, SARD1, SAUR29, SBH2,
SBT3.5, SCAR4, SCN1, SCPL15, scpl16, SCPL19, scpl26, scpl33, SCPL45, scpl46, SCRL3, SCRL5, SD1-29, SD2-5, SDG21, SDH1-2, SDH2-3, SDN2, SDR3, SDR4, SDR5, SEC, SEC14, SEC61 BETA, SEF,
SEN2, SEP1, SERK5, SERPIN1, SETH2, SHN2, SIB2, SIEL, SIP1A, SIRB, SK 11, SK18, SK32, sks11, sks12, sks14, sks4, SKS6, SLAH2, SLK3, SLP1, SLY2, SMC6A, SmD3, SMP1,
SNAP33, SNC4, SNM1, SNOR37-2, SNX2b, SOBIR1, SOFL1, SOG1, SOL1, SOS2, SOT12, SPHK1, SPHK2, SPI, SPL1, SPL12, SPL14, SPP1, SPPA, SPPL5, SPT1, SPT42, SQD1, SRD2, SRF2,
SRS, SRS2, SSP4, STN7, STOP1, STP1, STP4, STP7, STT3A, STT3B, SUB1, SUC5, SULTR1;2, SULTR3;5, SUMO1, SUMO3, SUS4, SUVH4, SUVR1, SUVR2, SVL2, SWI3C, SYP111, SYP112, SYP121,
SYP131, SYP32, SYP42, SYP73, SZF1, TAF4B, TAF6B, TAF7, TAF8, TAG1, TAS1C, TAS3, TAT3, TBL15, TBL2, TBL30, TBL45, TCP11, TCP20, TCP4, TDR1, TEJ, TET13, TFL1, TGA6,
TGG1, TH9, THH1, THO7, TI1, TIF3H1, TMKL1, TO2, TOM22-I, TOM22-V, TOP1BETA, TOP3A, TOPP8, TPP, TPR1, TPR10, TPR3, TPS21, TRB3, TRFL10, TRI, TRX-M4, TRX2, TRX5, TRY,
TSBtype2, TSPO, TT12, TT2, TT8, TTA1, TTL4, TUB2, U2.2, U2.5, UBA2A, UBC25, UBC33, UBP11, UBP1B, UBP20, UBP4, UCC2, UCH3, UCL1, UCP3, UGT71C5, UGT72E1, UGT73B2, UGT73D1,
UGT76C2, UKL2, ULP1A, UMAMIT15, UMAMIT37, UPL1, UPS1, UPS3, URE, UREF, UREG, UTR3, UTr7, UVH1, UVR8, UXS3, UXS6, VAD1, VAP27-1, VCL1, VDAC1, VIK, VMA10, VPS24.1, VPS26A,
VPS45, VSR3, VSR4, VSR5, VSR6, VTC5, WAK2, WAKL10, WAKL2, WAKL4, WAKL5, WAKL6, WAVH2, WDR5b, WOX13, WOX4, WRKY15, WRKY19, WRKY25, WRKY28, WRKY29, WRKY30, WRKY32, WRKY33, WRKY35,
WRKY40, WRKY47, WRKY50, WRKY51, WRKY55, WRKY58, WRKY60, WRKY7, WRKY8, XBAT34, XGD1, XPO1B, XRCC4, XRN4, XT2, XTH12, XTH32, Y14, YAO, YDA, YLS2, YLS7, YLS8, YSL3, YSL4,
YSL8, YUC8, ZAC, ZAR1, ZAT11, ZIP2, ZIP3, ZIP9, ZPR4, ZWI

Regulon: WRKY55 binding targets
Family: WRKY
Product: WRKY DNA-binding protein 55
GEO sample: GSM1925725
